# ICI-118551

Organism: Homo sapiens
Source: Probes & Drugs

Targets (12):
- ADRB1 (adrenoceptor beta 1): cellular pActivity 6.74
- ADRB2 (adrenoceptor beta 2): cellular pActivity 9.37
- CYP1A2 (cytochrome P450 family 1 subfamily A member 2): biochemical pActivity 6.1
- CYP2D6 (cytochrome P450 family 2 subfamily D member 6 (gene/pseudogene)): biochemical pActivity 4.8
- CYP3A4 (cytochrome P450 family 3 subfamily A member 4): biochemical pActivity 4.65
- HIF1A (hypoxia inducible factor 1 subunit alpha): biochemical pActivity 4.9
- KDM4E (lysine demethylase 4E): biochemical pActivity 4.65
- LEF: biochemical pActivity 4.5
- NFKB1 (nuclear factor kappa B subunit 1): biochemical pActivity 5.7
- RORC (RAR related orphan receptor C): biochemical pActivity 4.45
- TP53 (tumor protein p53): biochemical pActivity 5.0
- TSHR (thyroid stimulating hormone receptor): biochemical pActivity 4.4
